# abnormal diaphragm central tendon morphology

Organism: Mus musculus
Source: Mouse Genome Informatics, Mammalian Phenotype annotations of single-gene genotypes

any structural anomaly of the three-lobed cloverleaf-shaped aponeurosis situated at the center of the diaphragm; the central tendon is fused with the fibrous pericardium that provides attachment for the muscle fibers

Genes whose perturbation gives this phenotype (4):
- Gata4 (GATA binding protein 4): Gata4<tm1.2Wtp>/Gata4<+> PMID:17069789
- Kif7 (kinesin family member 7): Kif7<maki>/Kif7<maki> PMID:23650387; Kif7<dda>/Kif7<dda> PMID:23650387
- Lox (lysyl oxidase): Lox<tm1Ikh>/Lox<tm1Ikh> PMID:12473682
- Slit3 (slit guidance ligand 3): Slit3<tm1Dor>/Slit3<tm1Dor> PMID:12702769; Slit3<tm1.1Dor>/Slit3<tm1.1Dor> PMID:24355925

Identifier: MP:0012061
Synonyms: abnormal central tendon of diaphragm morphology
Parent terms: is a abnormal diaphragm morphology; is a abnormal tendon morphology
